# positive regulation of gluconeogenesis

Organism: Canis lupus familiaris
Source: Gene Ontology annotations
Aspect: biological process
Evidence codes: IBA biological aspect of ancestor; IEA electronic annotation

Any process that activates or increases the frequency, rate or extent of gluconeogenesis.

Genes annotated directly (1):
- FOXO1 (forkhead box O1): involved in, IBA; IEA

Genes annotated directly: involved in, IEA (5):
CTDSPL2, PRKACA, NNMT, DDB1, CRY1

Genes annotated directly: involved in, IBA (4):
- PRKAG1 (protein kinase AMP-activated non-catalytic subunit gamma 1)
- PRKAG3 (protein kinase AMP-activated non-catalytic subunit gamma 3)
- GCG (glucagon)
- PRKAG2 (protein kinase AMP-activated non-catalytic subunit gamma 2)

Identifier: GO:0045722
Synonyms: up regulation of gluconeogenesis; up-regulation of gluconeogenesis; upregulation of gluconeogenesis
Parent terms: is a regulation of gluconeogenesis; is a positive regulation of biosynthetic process; is a positive regulation of glucose metabolic process
Regulates: positively regulates gluconeogenesis
